sensitive to mercaptoethanol
Schizosaccharomyces pombe, PomBase single-locus phenotype annotations

A phenotype observed in the vegetative growth phase of the life cycle in which cells show increased sensitivity to mercaptoethanol. Cells stop growing (and may die) at a concentration of mercaptoethanol that allows wild type cells to grow.

Identifier: FYPO:0000844
Synonyms: hypersensitive to mercaptoethanol; sensitive to 2-sulfanylethanol; sensitive to mercaptoethanol during vegetative growth
Parent terms: is a increased sensitivity to chemical during vegetative growth

Genes whose perturbation gives this phenotype (1):
- hsf1 (DNA-binding transcription factor Hsf1): hsf1delta476-609 (partial_amino_acid_deletion, Not assayed or wild type, cell growth assay) PMID:10071222; hsf1delta267-410 (partial_amino_acid_deletion, Not assayed or wild type, cell growth assay) PMID:10071222; hsf1delta505-609 (partial_amino_acid_deletion, Not assayed or wild type, cell growth assay) PMID:10071222
